GO term: malate dehydrogenase (decarboxylating) (NADP+) activity
Species: Danio rerio
Database: Gene Ontology annotations
Description: Catalysis of the reaction: (S)-malate + NADP+ = pyruvate + CO2 + NADPH.
Identifier: GO:0004473
Parent terms: is a malic enzyme activity; is a oxidoreductase activity, acting on the CH-OH group of donors, NAD or NADP as acceptor
Aspect: molecular function
Evidence codes: IBA biological aspect of ancestor

Genes annotated directly (1):
- me2 (malic enzyme 2, NAD(+)-dependent, mitochondrial): enables, IBA
